Organism: Rattus norvegicus
Source: miEAA, miRBase Seed family mature

microRNAs (2):
- rno-miR-193a-3p
- rno-miR-193b-3p

microRNA set: ACUGGCC
